Set: sstr3
Organism: Homo sapiens
Source: Harmonizome dataset GeneRIF Biological Term Annotations
Set type: biological term
Association: gene-biological term associations from literature-supported statements describing functions of genes
Measurement: association by literature curation
somatostatin receptor 3. This gene encodes a member of the somatostatin receptor protein family. Somatostatins are peptide hormones that regulate diverse cellular functions such as neurotransmission, cell proliferation, and endocrine signaling as well as inhibiting the release of many hormones and other secretory proteins. Somatostatin has two active forms of 14 and 28 amino acids. The biological effects of somatostatins are mediated by a family of G-protein coupled somatostatin receptors that are expressed in a tissue-specific manner. Somatostatin receptors form homodimers and heterodimers with other members of the superfamily as well as with other G-protein coupled receptors and receptor tyrosine kinases. This protein is functionally coupled to adenylyl cyclase. Alternate splicing results in multiple transcript variants. [provided by RefSeq, Jul 2013] (NCBI Entrez Gene Database, 6753)

Genes (5):
SSTR4, SSTR5, SSTR2, SSTR3, SSTR1
